PD084784
Homo sapiens, Probes & Drugs

Targets (4):
- AURKA (aurora kinase A): cellular pActivity 5.93
- FLT1 (fms related receptor tyrosine kinase 1): cellular pActivity 6.57
- FLT3 (fms related receptor tyrosine kinase 3): cellular pActivity 8.15
- KDR (kinase insert domain receptor): cellular pActivity 6.7
